Organism: Homo sapiens
Source: Harmonizome dataset GO Cellular Component Annotations 2025
Set type: cellular component
Association: gene-cellular component associations from curated gene annotations
Measurement: association by literature curation

Genes (61):
ADAM8, DYNC1LI1, SIRPA, MGAM, SIGLEC5, FCAR, GAA, TCIRG1, LILRB2, SLC11A1, SERPINB10, SIGLEC14, RHOA, PTPRN2, CR1, ATAD3B, NBEAL2, PKP1, FPR2, TBC1D10C, ATP6V0A1, ITGB2, CLEC4D, CD58, TRPM2,
PRCP, UBR4, CLEC4C, CD55, VPS35L, SERPINB6, DSG1, DIAPH1, DYNLL1, RNASE1, SLC2A3, FCER1G, ATP6AP2, NCKAP1L, NFASC, ITGAX, ATP6V0C, DSPP, ENPP4, SERPINB12, DOK3, LILRA3, STBD1, RCAN1, ARL8A,
LAMP1, CD300A, LAMP2, CD93, ADGRE3, LGALS3, COPB1, AP2A2, FPR1, LAMTOR1, TMEM179B

Gene set: ficolin-1-rich granule membrane
Link: http://amigo.geneontology.org/amigo/term/GO:0101003
